16423051-Table1
Homo sapiens, Harmonizome dataset GeneSigDB Published Gene Signatures

Study: PMID:16423051
Link: http://genesigdb.org/genesigdb/signaturedetail.jsp?signatureId=16423051-Table1
Set type: PubMedID
Association: gene-PubMedID associations by PubMedID of publication reporting gene signature
Measurement: association by data aggregation

Genes (43):
ANP32B, ANPEP, AQP3, CCR1, CCR2, CCR5, CCR7, CD1A, CD209, CD2BP2, CD33, CD34, CD40, CD44, CD68, CD80, CD83, CD86, CSF2RA, CXCR4, FCER2, FCGR2A, HLA-A, HLA-B, ICAM1,
IL12B, IL1R1, IL1R2, IL2RA, IL4R, ITGAM, ITGAX, LAMP3, LY75, PTGER4, TLR2, TLR4, TNFRSF11A, TNFRSF1A, TNFRSF1B, TNFRSF9, TNFSF4, TNFSF9
